# leiomyoma cell

Organism: Homo sapiens
Source: TISSUES (Jensen lab), knowledge channel; confidence from 1 to 5
Aspect: BrendaTissueOBO

A benign tumor derived from smooth muscle, most commonly of the uterus.

Genes annotated directly (2):
- DCAF5 (DDB1 and CUL4 associated factor 5): confidence 4, UniProtKB-RC
- KCTD10 (potassium channel tetramerization domain containing 10): confidence 4, UniProtKB-RC

Identifier: BTO:0002694
Child terms with annotated genes: uterine leiomyoma cell (2)
